HDX (highly divergent homeobox)
Homo sapiens, ChEA3 tissue library, colon

Content: genes co-expressed with the factor in samples of this tissue

Co-expressed genes (300):
DIRC3, OR6F1, DPPA2P4, KHDRBS2, RPS3AP34, CRISPLD1, EEF1DP7, RP11-15B24.5, IL21, XX-CR54.1, ZKSCAN7, CYP2G1P, RP11-353N4.5, ESRRAP2, LRRC77P, AF001550.9, CDC50CP, CIMIP6, SLC39A12, ACSM4, CDH9, ANKRD20A17P, FAM184A, OR5BT1P, FMO2,
RP11-244E17.1, ZNF717, LRRC7, KRT6C, FGF14, METTL21EP, CTD-2285G11.1, PEX5L, BP-2189O9.2, SYT16, TMC3, TNNI3K, RP11-340E6.1, PHF24, RP11-440I14.4, PHKG1P1, PABPC1L2A, NR2E3, ANKFN1, RP11-434D12.1, SEC22B, INSL6, AGAP10P, ADAM20P1, IGSF5,
OVCH2, CCIN, ZNF573, RP11-65B7.2, CTC-457E21.10, PTPRQ, FMN2, KRTAP5-11, RP11-85D18.1, MTHFD1P1, PZP2P, CC2D2B, PGAM2, RP11-574E24.3, RP11-182J1.14, HCG22, RP11-381O7.3, SCG3, KIAA1614, HEATR4, CEP164P1, AC108938.5, CCDC181, RP1-169P22.2, SERHL2,
AC010091.1, AC068135.1, ZNF23, RP11-591L14.2, RBMY2NP, OR4A50P, EIF4ENIF1, OR7E126P, RP11-113D6.10, PRICKLE1, OR2AS2P, AWAT2, RP11-696N14.3, MTND4P33, RP11-94P11.3, THSD7A, PKD1L3, SMIM26, CTC-830E23.1, LL22NC03-23C6.15, RP11-46P12.1, RP13-24G8.2, RP11-536C10.2, MTND4P18, CKS1BP5,
NDUFB4P4, RP11-421B23.2, RP11-1396O13.15, RP11-289I10.3, RP11-5P18.3, AC007560.1, RP11-313I2.6, LACRT, OR10Y1P, BNIP3P35, RP1-50A13.1, KLF3P2, ACTR3BP4, AHCYP3, AC084121.14, RP4-560B9.5, RP11-779O18.4, ATG4AP1, APOBEC3AP1, OR8V1P, SERPINA7P1, RP3-378P9.1, ARL2BPP3, RP11-185J20.2, OR4A44P,
SMAD1, MIPEPP2, RP11-586K12.13, SLC9B1P2, RP11-589M4.4, ZNF970P, PGA5, MTND1P6, RP11-175G14.2, OSTCP6, RP4-753D5.3, VENTXP2, OR6C65, GOLGA8VP, RP11-497J7.1, RP11-79C23.1, KIF28P, MROH9, MCHR2, PCBP3, TRAPPC2P2, RP11-77P16.1, RP11-241F15.7, CELF6, HMGB1P47,
PABPC1P12, KRTAP8-1, RP11-753E22.2, FRG2JP, AC107399.1, RP11-646J21.7, DEFB116, ACTR3P3, ADAM20P2, CFAP47, RP11-983G14.5, DNAJC19P1, AC009480.4, RP11-11L12.2, HMGN1P34, CH17-223I5.1, RP11-146P2.1, FAM182B, MTND6P21, SLC25A51P2, GCNT2P1, RAB9BP1, HOMER2, FXYD6-FXYD2, RP11-192B18.1,
CADM3, MTCO2P20, RBM43P1, OR4Q3, MTUS2, OR5AP1P, TSBP1, KIZ, FTLP4, SPATA31F3, RP11-322L17.1, RP11-325K19.6, SAA3P, AC073143.1, RP11-1166P10.6, ELL2P4, RP11-534P19.1, RP11-160H12.3, OR5G4P, RP11-760D2.9, RPL23AP56, TFAP2D, OR11H6, RP11-134E15.1, VN1R6P,
CCDC200, RP11-393K19.1, NDUFA5P5, LRRC34P1, TSEN15P3, RP11-353J17.3, OR4K3, ARF1P1, CHEK2P5, OR1G1, VN1R9P, RP1-172I22.1, RP11-75N20.2, RP11-861L17.2, RP11-688D15.2, SPANXN2, AKR1B1P7, GFOD3P, LL0XNC01-116E7.4, EXTL2P1, LLNLR-276E7.1, OR1D2, RP11-428G5.6, OR4A8, AC096553.5,
RP11-485B17.3, RP11-482L11.1, HNRNPH1P2, RP11-366M4.8, RP11-10E6.1, RP4-609E1.2, RP11-1081L13.5, RP11-609L3.2, MARK2P14, GCSHP1, OR4A15, OR7A11P, RP11-1109M24.12, TRIM51CP, BOLA3P1, ZSWIM5P1, FSHR, OR4K7P, OR8D4, OR8F1P, CALHM4, PFN1P10, GJA10, RP11-56P9.5, RP11-159H10.1,
RPL9P15, RP11-61G24.1, AP000949.1, RP13-313G19.2, RP11-428F18.2, RP11-307I2.1, RP5-1173I20.1, RP1-59B16.1, RP11-191L9.5, AMMECR1LP1, DEFB106A, ABCB4, SSR1P1, BNIP3P32, OR2T32P, OR4F2P, PPP2R2B, NOL4, ZNF154, OR13D1, OR52A4P, OR11H4, AC093642.5, SETP1, CTNNA2,
AC098614.1, FSTL5, DEFB129, CTC-447K7.1, SERBP1P4, RP13-75G22.1, RP11-420J11.1, RP11-157L3.3, RXFP2, OR52A1, CHSY3, NPAP1P6, OR7D4, C16orf78, OR13Z3P, RP11-651P23.2, CRISP2, JRK, RP11-17M15.2, TMEM97P2, AC023908.1, RP1-283E3.4, RP11-339B21.8, RBM17P1, LINC03043
